# Pancreatitis, Chronic

Organism: Homo sapiens
Source: Harmonizome dataset HuGE Navigator Gene-Phenotype Associations
Set type: phenotype
Association: gene-phenotype associations by automated GWAS curation
Measurement: genetic association by text-mining

Genes (46):
ABO, ACE, ADH1B, ADH1C, ALDH2, AVEN, CASR, CCL2, CD14, CEL, CFTR, COMT, CPA1, CTLA4, CTRC, CTSB, CXCL8, CYP2E1, DEFB104A, EPHX1, FMN1, GCH1, GGT1, GP2, HSPA2,
IFNG, IL10, IL6, KRAS, MEN1, MMP3, MTHFR, PDGFB, PRSS1, PRSS2, PRSS3, RYR3, SERPINA1, SPINK1, SPINK7, TCF7L2, TGFB1, TNF, TPST2, TRPV1, VEGFA
